Organism: Caenorhabditis elegans
Source: WormEnrichr library Coexpression Predicted GO Biological Process 2018
Set type: genes predicted for the term from their co-expression with genes already linked to it

Genes (44):
- act-2 (Actin-2)
- ani-1 (Anillin-like protein 1)
- ari-1.4 (Ariadne domain-containing protein;RBR-type E3 ubiquitin transferase)
- ced-2 (Cell death abnormality protein 2;SH3 domain-containing protein)
- ced-9 (Apoptosis regulator ced-9)
- chk-1 (Serine/threonine-protein kinase chk-1)
- crn-1 (Flap endonuclease 1)
- ctf-4 (WDHD1/CFT4 second beta-propeller domain-containing protein)
- cyb-1 (G2/mitotic-specific cyclin-B1)
- cyk-4 (Rac GTPase-activating protein 1)
- daf-18 (Phosphatidylinositol 3,4,5-trisphosphate 3-phosphatase and dual-specificity protein phosphatase daf-18)
- dscc-1 (Sister chromatid cohesion protein DCC1)
- efl-1 (E2F/DP family winged-helix DNA-binding domain-containing protein)
- evl-18 (Cell division control protein 45 homolog)
- hsr-9 (Protein hsr-9)
- icp-1 (Inner centromere protein ARK-binding domain-containing protein)
- isw-1 (Chromatin-remodeling complex ATPase chain isw-1)
- lin-37 (uncharacterized protein)
- lin-54 (CRC domain-containing protein;Protein lin-54)
- lin-65 (ML domain-containing protein;RING-type domain-containing protein;uncharacterized protein)
- mcm-10 (Protein MCM10 homolog)
- mcm-4 (DNA replication licensing factor mcm-4)
- mei-1 (Meiotic spindle formation protein mei-1)
- mes-4 (Histone-lysine N-methyltransferase mes-4)
- mis-12 (uncharacterized protein)
- mlh-1 (DNA mismatch repair protein S5 domain-containing protein)
- nasp-2 (Tetratricopeptide SHNi-TPR domain-containing protein)
- npp-18 (Nucleoporin SEH1)
- nyn-2 (Zc3h12a-like Ribonuclease NYN domain-containing protein)
- pig-1 (Maternal embryonic leucine zipper kinase)
- plk-1 (Serine/threonine-protein kinase plk-1)
- pmlr-1 (FHA domain-containing protein)
- pola-1 (DNA polymerase)
- rae-1 (mRNA export factor rae-1)
- ran-1 (GTP-binding nuclear protein ran-1)
- rfc-3 (Replication factor C subunit 3)
- sas-6 (Spindle assembly abnormal protein 6)
- scc-1 (Sister chromatid cohesion protein 1)
- sut-6 (FHA domain-containing protein)
- T19H12.2 (Acidic leucine-rich nuclear phosphoprotein 32-related protein 2)
- tim-1 (Protein timeless homolog)
- unc-59 (Septin)
- wee-1.3 (Membrane-associated tyrosine- and threonine-specific cdc2-inhibitory kinase wee-1.3)
- zen-4 (Kinesin-like protein)

Gene list: histone H4 acetylation (GO:0043967)
